# regulation of type I interferon-mediated signaling pathway

Organism: Danio rerio
Source: Gene Ontology annotations
Aspect: biological process
Evidence codes: IMP mutant phenotype

Any process that modulates the rate, frequency or extent of a type I interferon-mediated signaling pathway.

Genes annotated directly (1):
- cav1 (caveolin 1): acts upstream of or within, IMP PMID:23874753

Further genes annotated to more specific terms (6):
- mettl3 (methyltransferase like 3)
- pias4a (protein inhibitor of activated STAT, 4a)
- rnf185 (ring finger protein 185)
- samhd1a (SAM domain and HD domain 1a)
- trim33l (tripartite motif containing 33, like)
- ythdf2 (YTH N6-methyladenosine RNA binding protein F2)

Identifier: GO:0060338
Synonyms: regulation of type I interferon-mediated signalling pathway
Parent terms: is a regulation of cytokine-mediated signaling pathway; is a regulation of innate immune response
Regulates: regulates type I interferon-mediated signaling pathway
Child terms with annotated genes: negative regulation of type I interferon-mediated signaling pathway (4); positive regulation of type I interferon-mediated signaling pathway (2)
